# AP5B1

Organism: Homo sapiens
Source: miEAA, miRTarBase mature

microRNAs (16):
hsa-miR-4287, hsa-miR-4769-3p, hsa-miR-6749-3p, hsa-miR-204-5p, hsa-miR-148b-3p, hsa-miR-4264, hsa-miR-24-3p, hsa-miR-4704-3p, hsa-miR-4685-3p, hsa-miR-6832-3p, hsa-miR-211-5p, hsa-miR-4697-3p, hsa-miR-148a-3p, hsa-miR-5196-3p, hsa-miR-4437, hsa-miR-152-3p
